Leber plus disease
Homo sapiens, Rat Genome Database disease ontology annotations

A syndrome characterized by Leber's hereditary optic neuropathy in combination with other serious systemic or neurological abnormalities.

Identifier: DOID:0111754
Synonyms: LHON plus disease
Parent terms: is a syndrome; is a Leber hereditary optic neuropathy
Evidence codes: IAGP association of genotype and phenotype; ISS sequence or structural similarity

Genes annotated directly (2):
- NDUFAF5 (NADH:ubiquinone oxidoreductase complex assembly factor 5): IAGP from ClinVar; IAGP from ClinVar PMID:25741868
- PRICKLE3 (prickle planar cell polarity protein 3): ISS from MouseDO
